Organism: Mus musculus
Source: miEAA, miRBase Seed family mature

microRNAs (1):
- mmu-miR-451b

microRNA set: GGGAGCA
